# photoreceptor cell R2 stalk

Organism: Drosophila melanogaster
Source: Alliance of Genome Resources curated wild-type expression

Any eye photoreceptor cell stalk (FBbt:00005883) that is part of some photoreceptor cell R2 (FBbt:00004215).

Genes expressed here (1):
- crb (crumbs): (adult stage, immunohistochemistry) PMID:14724125

Identifier: FBbt:00005885
Parent terms: is a eye photoreceptor cell stalk; part of photoreceptor cell R2
